polyol metabolic process
Homo sapiens, Harmonizome dataset GO Biological Process Annotations 2015

The chemical reactions and pathways involving a polyol, any alcohol containing three or more hydroxyl groups attached to saturated carbon atoms. (Gene Ontology, GO_0019751)

Link: http://amigo.geneontology.org/amigo/term/GO:0019751
Set type: biological process

Genes (92):
- GPD2 (glycerol-3-phosphate dehydrogenase 2)
- DEGS2 (delta 4-desaturase, sphingolipid 2)
- FGF2 (fibroblast growth factor 2)
- ITPK1 (inositol-tetrakisphosphate 1-kinase)
- GDPD2 (glycerophosphodiester phosphodiesterase domain containing 2)
- NUDT10 (nudix hydrolase 10)
- CYP27A1 (cytochrome P450 family 27 subfamily A member 1)
- MTMR7 (myotubularin related protein 7)
- ANGPTL3 (angiopoietin like 3)
- PPIP5K2 (diphosphoinositol pentakisphosphate kinase 2)
- MTMR2 (myotubularin related protein 2)
- IPMK (inositol polyphosphate multikinase)
- PLCB2 (phospholipase C beta 2)
- GALK1 (galactokinase 1)
- GK (glycerol kinase)
- ITPKA (inositol-trisphosphate 3-kinase A)
- GBA1 (glucosylceramidase beta 1)
- SPTLC1 (serine palmitoyltransferase long chain base subunit 1)
- IP6K2 (inositol hexakisphosphate kinase 2)
- ITPKC (inositol-trisphosphate 3-kinase C)
- PCK1 (phosphoenolpyruvate carboxykinase 1)
- PLCB4 (phospholipase C beta 4)
- BPNT2 (3'(2'), 5'-bisphosphate nucleotidase 2)
- GK2 (glycerol kinase 2)
- CYP27B1 (cytochrome P450 family 27 subfamily B member 1)
- PLCD1 (phospholipase C delta 1)
- PLCD3 (phospholipase C delta 3)
- INPP5B (inositol polyphosphate-5-phosphatase B)
- MOGAT3 (monoacylglycerol O-acyltransferase 3)
- COQ3 (coenzyme Q3, methyltransferase)
- NUDT3 (nudix hydrolase 3)
- IPPK (inositol-pentakisphosphate 2-kinase)
- PLCB3 (phospholipase C beta 3)
- INPP5K (inositol polyphosphate-5-phosphatase K)
- INPP5E (inositol polyphosphate-5-phosphatase E)
- GK5 (glycerol kinase 5)
- SLC34A1 (solute carrier family 34 member 1)
- IP6K3 (inositol hexakisphosphate kinase 3)
- ACER3 (alkaline ceramidase 3)
- SGPP1 (sphingosine-1-phosphate phosphatase 1)
- MINPP1 (multiple inositol-polyphosphate phosphatase 1)
- ACER1 (alkaline ceramidase 1)
- NUDT4 (nudix hydrolase 4)
- PLD4 (phospholipase D family member 4)
- INPPL1 (inositol polyphosphate phosphatase like 1)
- PLCG1 (phospholipase C gamma 1)
- ACER2 (alkaline ceramidase 2)
- INPP5A (inositol polyphosphate-5-phosphatase A)
- INPP5D (inositol polyphosphate-5-phosphatase D)
- IP6K1 (inositol hexakisphosphate kinase 1)
- PTPMT1 (protein tyrosine phosphatase mitochondrial 1)
- OCRL (OCRL inositol polyphosphate-5-phosphatase)
- MIOX (myo-inositol oxygenase)
- IMPA1 (inositol monophosphatase 1)
- ITPKB (inositol-trisphosphate 3-kinase B)
- SPHK1 (sphingosine kinase 1)
- PLCG2 (phospholipase C gamma 2)
- NUDT11 (nudix hydrolase 11)
- GDPD1 (glycerophosphodiester phosphodiesterase domain containing 1)
- MECP2 (methyl-CpG binding protein 2)
- PLCB1 (phospholipase C beta 1)
- SPTLC2 (serine palmitoyltransferase long chain base subunit 2)
- SPHK2 (sphingosine kinase 2)
- GDPD5 (glycerophosphodiester phosphodiesterase domain containing 5)
- GDE1 (glycerophosphodiester phosphodiesterase 1)
- COQ2 (coenzyme Q2, polyprenyltransferase)
- PPIP5K1 (diphosphoinositol pentakisphosphate kinase 1)
- MOGAT2 (monoacylglycerol O-acyltransferase 2)
- INPP1 (inositol polyphosphate-1-phosphatase)
- INPP5J (inositol polyphosphate-5-phosphatase J)
- PLCH1 (phospholipase C eta 1)
- CYP3A4 (cytochrome P450 family 3 subfamily A member 4)
- MOGAT1 (monoacylglycerol O-acyltransferase 1)
- PLCE1 (phospholipase C epsilon 1)
- PTEN (phosphatase and tensin homolog)
- PLCZ1 (phospholipase C zeta 1)
- PTAFR (platelet activating factor receptor)
- GOT1 (glutamic-oxaloacetic transaminase 1)
- ISYNA1 (inositol-3-phosphate synthase 1)
- DGAT2 (diacylglycerol O-acyltransferase 2)
- LEP (leptin)
- GDPD3 (glycerophosphodiester phosphodiesterase domain containing 3)
- INPP4B (inositol polyphosphate-4-phosphatase type II B)
- INPP4A (inositol polyphosphate-4-phosphatase type I A)
- CYP2R1 (cytochrome P450 family 2 subfamily R member 1)
- SYNJ1 (synaptojanin 1)
- PLCH2 (phospholipase C eta 2)
- SORD (sorbitol dehydrogenase)
- SGPP2 (sphingosine-1-phosphate phosphatase 2)
- GDPD4 (glycerophosphodiester phosphodiesterase domain containing 4)
- TKFC (triokinase and FMN cyclase)
- IMPA2 (inositol monophosphatase 2)
